# positive regulation of phosphorylation

Organism: Mus musculus
Source: Gene Ontology annotations
Aspect: biological process
Further genes annotated only to more specific terms: 448
Evidence codes: IDA direct assay; IEA electronic annotation; IMP mutant phenotype; ISO sequence orthology; ISS sequence or structural similarity

Any process that activates or increases the frequency, rate or extent of addition of phosphate groups to a molecule.

Genes annotated directly (10):
- Kctd20 (potassium channel tetramerisation domain containing 20): involved in, IDA PMID:24156551
- Wee2 (WEE1 homolog 2 (S. pombe)): involved in, IDA PMID:29606300
- Ereg (epiregulin): involved in, ISS; IEA; ISO; ISS PMID:9419975
- Nrp1 (neuropilin 1): involved in, IMP (part of integrin-mediated signaling pathway; part of neuropilin signaling pathway; occurs in endothelial cell; has input Pxn; positively regulates endothelial cell migration) PMID:24863063
- Glmn (glomulin, FKBP associated protein): involved in, ISS; IEA; ISO
- Dhx34 (DExH-box helicase 34): involved in, ISS; ISO
- Ripk1 (receptor (TNFRSF)-interacting serine-threonine kinase 1): involved in, IMP (happens during negative regulation of necroptotic process; has input Mapk3) PMID:21052097; IEA
- Areg (amphiregulin): involved in, ISO; IEA
- Grk1 (G protein-coupled receptor kinase 1): acts upstream of or within, IMP (positively regulates phosphorylation) PMID:10097103
- Dscam (DS cell adhesion molecule): involved in, ISS; IEA; ISO

Genes annotated directly: involved in, ISO (16):
- Thbs1 (thrombospondin 1)
- Ang (angiogenin, ribonuclease, RNase A family, 5)
- Lyn (Lyn proto-oncogene, Src family tyrosine kinase)
- Apln (apelin)
- Ang3 (angiogenin, ribonuclease A family, member 3)
- Grb10 (growth factor receptor bound protein 10)
- Ang2 (angiogenin, ribonuclease A family, member 2)
- Ang5 (angiogenin, ribonuclease A family, member 5)
- Gck (glucokinase)
- Fzd7 (frizzled class receptor 7)
- Ang6 (angiogenin, ribonuclease A family, member 6)
- Irs1 (insulin receptor substrate 1)
- Bcl10 (B cell leukemia/lymphoma 10)
- Prkcz (protein kinase C, zeta)
- Ang4 (angiogenin, ribonuclease A family, member 4)
- Insr (insulin receptor)

Genes annotated directly: involved in, IEA; ISO (4):
Egf, Egfr, Mif, Sdcbp

Identifier: GO:0042327
Synonyms: up regulation of phosphorylation; up-regulation of phosphorylation; upregulation of phosphorylation
Parent terms: is a regulation of phosphorylation; is a positive regulation of phosphate metabolic process
Regulates: positively regulates phosphorylation
Child terms with annotated genes: positive regulation of protein phosphorylation (447); positive regulation of kinase activity (228)
